Organism: Homo sapiens
Source: CellMarker 2.0
Tissue: Undefined
Condition: normal

Marker genes (3):
- CCR7 (C-C motif chemokine receptor 7): review (PMID 31028434)
- CD45RA: review (PMID 31028434)
- SELL (selectin L): experiment (PMID 34548323)

Cell type: Naive T(Th0) cell, Undefined
Cell Ontology: CL:0000898
Papers: T cell pathology in skin inflammation. Seminars in immunopathology 2019 (PMID 31028434) | A single-cell tumor immune atlas for precision oncology. Genome research 2021 (PMID 34548323)
